TAMM41 (Homo sapiens): relations recorded in curated interaction databases

TAMM41 interacts with APBA3 (IntAct/BioGRID) [PMID 28514442, 33961781]; APBB1 (IntAct/BioGRID) [PMID 28514442]; APEX1 (BioGRID) [PMID 28986522]; C15orf48 (BioGRID) [PMID 27499296]; CALCOCO2 (BioGRID) [PMID 33545068]; CD70 (IntAct/BioGRID) [PMID 28514442, 33961781]; CDC42 (BioGRID) [PMID 31871319]; CFTR (IntAct) [PMID 36012204]; CLEC16A (BioGRID) [PMID 36538041]; COQ9 (BioGRID) [PMID 27499296]; CRLF2 (BioGRID) [PMID 33961781]; DGCR2 (BioGRID) [PMID 33961781]; ECH1 (BioGRID) [PMID 27499296]; EGLN3 (BioGRID) [PMID 26972000]; FAM174A (IntAct/BioGRID) [PMID 28514442, 33961781]; GPI (BioGRID) [PMID 27499296]; GPRC5D (BioGRID) [PMID 33961781]; HCST (BioGRID) [PMID 33961781]; HSCB (IntAct/BioGRID) [PMID 28380382]; HTRA2 (IntAct/BioGRID) [PMID 31617661]; IGHM (BioGRID) [PMID 33961781]; IL2RA (BioGRID) [PMID 33961781]; INS (BioGRID) [PMID 32457219]; KIF23 (BioGRID) [PMID 31586073]; KLK1 (BioGRID) [PMID 33961781].
TAMM41 interacts with KLK8 (BioGRID) [PMID 26186194]; LAMP2 (IntAct/BioGRID) [PMID 28514442, 33961781]; LAMP3 (IntAct/BioGRID) [PMID 28514442, 33961781]; LPAR4 (IntAct/BioGRID) [PMID 28514442, 33961781]; MAP1LC3B (BioGRID) [PMID 33545068]; MGARP (BioGRID) [PMID 33961781]; NDUFA4 (BioGRID) [PMID 27499296]; NR2C2 (BioGRID) [PMID 30463901]; PLEKHA4 (BioGRID) [PMID 31091453]; PMPCB (BioGRID) [PMID 27499296]; PRKCB (IntAct/BioGRID) [PMID 31980649]; RHOA (BioGRID) [PMID 31871319]; RHOJ (BioGRID) [PMID 31871319]; SLAMF1 (BioGRID) [PMID 26186194, 33961781]; SLC15A1 (IntAct/BioGRID) [PMID 28514442, 33961781]; SLC22A4 (BioGRID) [PMID 33961781]; SLC2A12 (IntAct/BioGRID) [PMID 28514442, 33961781]; SPTAN1 (IntAct/BioGRID) [PMID 30021884]; TIPARP (BioGRID) [PMID 35439318]; TMEM9 (BioGRID) [PMID 33961781]; TNF (BioGRID) [PMID 26186194]; TNFSF14 (BioGRID) [PMID 33961781]; TNFSF8 (IntAct/BioGRID) [PMID 28514442, 33961781]; TRIM67 (BioGRID) [PMID 36215168]; TTYH1 (BioGRID) [PMID 33961781].
TAMM41 interacts with ZRANB1 (BioGRID) [PMID 35944360].